regulation of cardiac muscle contraction by regulation of the release of sequestered calcium ion (GO:0010881)
Rattus norvegicus, miEAA, GO Annotations mature

microRNAs (2):
rno-miR-133a-3p, rno-miR-1b
